regulation of unsaturated fatty acid biosynthetic process
Escherichia coli K-12, Gene Ontology annotations

Any process that modulates the frequency, rate or extent of unsaturated fatty acid biosynthetic process.

Identifier: GO:2001279
Synonyms: regulation of unsaturated fatty acid anabolism; regulation of unsaturated fatty acid biosynthesis; regulation of unsaturated fatty acid formation; regulation of unsaturated fatty acid synthesis
Parent terms: is a regulation of fatty acid biosynthetic process
Regulates: regulates unsaturated fatty acid biosynthetic process
Aspect: biological process
Evidence codes: IDA direct assay

Genes annotated directly (1):
- gnsA (putative phosphatidylethanolamine synthesis regulator GnsA): acts upstream of or within, IDA PMID:39461000
